De Novo Triacylglycerol Biosynthesis
Rattus norvegicus, SMPDB, Enrichment Map gene sets

Identifier: SMP0015896
Note: members projected from human orthologs

Genes (5):
Agpat1, Dgat1, Gpam, Gpd1, Lpin1
